Cell type: Stem cell, Ovary, Ovarian Cancer
Species: Homo sapiens
Database: CellMarker 2.0
Cell Ontology: CL:0000034
Papers: A Pan-ALDH1A Inhibitor Induces Necroptosis in Ovarian Cancer Stem-like Cells. Cell reports 2019 (PMID 30865894) | Taxanes in cancer treatment: Activity, chemoresistance and its overcoming. Drug resistance updates : reviews and commentaries in antimicrobial and 2021 (PMID 33429249) | Single-cell RNA-seq highlights a specific carcinoembryonic cluster in ovarian cancer. Cell death & disease 2021 (PMID 34775482)
Tissue: Ovary
Condition: Ovarian Cancer

Marker genes (6):
- NANOG (Nanog homeobox): experiment (PMID 34775482)
- POU5F1 (POU class 5 homeobox 1): reported as OCT4; experiment (PMID 34775482)
- ALDH: review (PMID 33429249)
- CD44 (CD44 molecule (IN blood group)): review (PMID 33429249)
- PROM1 (prominin 1): reported as CD133; experiment (PMID 30865894); review (PMID 33429249)
- SOX2 (SRY-box transcription factor 2): experiment (PMID 34775482)
